Presomite cell, Undefined
Homo sapiens, CellMarker 2.0

Papers: Transcriptional landscape of myogenesis from human pluripotent stem cells reveals a key role of TWIST1 in maintenance of skeletal muscle progenitors. eLife 2020 (PMID 32011235)
Tissue: Undefined
Condition: normal

Marker genes (4):
- TBX6 (T-box transcription factor 6): experiment (PMID 32011235)
- TBXT (T-box transcription factor T): reported as T; experiment (PMID 32011235)
- MESP1 (mesoderm posterior bHLH transcription factor 1): experiment (PMID 32011235)
- MSGN1 (mesogenin 1): experiment (PMID 32011235)
